Set: PMC7471622-mmc5.xlsx-down With Age Toddler adult-Table S5 Related To Figure 1D Lists Of Gene Sets Gene Categories That Were Found Up And Down Regulated During Beta Cell Maturation
Species: Homo sapiens
Database: Enrichr library Rummagene signatures
Study: PMC7471622
Set type: gene sets mined from supplementary tables of open-access papers
Resource: https://rummagene.com/

Labelled up (33):
- NDUFB8 (NADH:ubiquinone oxidoreductase subunit B8)
- COX7A2P2 (cytochrome c oxidase subunit 7A2 pseudogene 2)
- TCIRG1 (T cell immune regulator 1, ATPase H+ transporting V0 subunit a3)
- RPS18 (ribosomal protein S18)
- RPS3 (ribosomal protein S3)
- ATP5MC3 (ATP synthase membrane subunit c locus 3)
- RICTOR (RPTOR independent companion of MTOR complex 2)
- ATP5MC1 (ATP synthase membrane subunit c locus 1)
- ATP5F1A (ATP synthase F1 subunit alpha)
- NDUFV2 (NADH:ubiquinone oxidoreductase core subunit V2)
- COX10 (cytochrome c oxidase assembly factor heme A:farnesyltransferase COX10)
- NDUFA1 (NADH:ubiquinone oxidoreductase subunit A1)
- RPL30 (ribosomal protein L30)
- RPL10A (ribosomal protein L10a)
- RPL17 (ribosomal protein L17)
- PSMB6 (proteasome 20S subunit beta 6)
- PSMB2 (proteasome 20S subunit beta 2)
- COX15 (cytochrome c oxidase assembly factor COX15)
- COX8A (cytochrome c oxidase subunit 8A)
- PSMA6 (proteasome 20S subunit alpha 6)
- COX7A2 (cytochrome c oxidase subunit 7A2)
- ATP6V1F (ATPase H+ transporting V1 subunit F)
- ATP5MG (ATP synthase membrane subunit g)
- RPS19 (ribosomal protein S19)
- COX17 (cytochrome c oxidase copper chaperone COX17)
- ATP5MGL (ATP synthase membrane subunit g like)
- RPS13 (ribosomal protein S13)
- RPS8 (ribosomal protein S8)
- NDUFS8 (NADH:ubiquinone oxidoreductase core subunit S8)
- FAU (FAU ubiquitin like and ribosomal protein S30 fusion)
- RPL38 (ribosomal protein L38)
- RPS2 (ribosomal protein S2)
- COX6A1 (cytochrome c oxidase subunit 6A1)
